# pyruvate, water dikinase activity

Organism: Aspergillus nidulans FGSC A4
Source: Gene Ontology annotations
Aspect: molecular function
Evidence codes: IBA biological aspect of ancestor; IEA electronic annotation

Catalysis of the reaction: ATP + H2O + pyruvate = AMP + 2 H+ + phosphate + phosphoenolpyruvate.

Genes annotated directly (1):
- ANIA_05843 (protein pdkA): enables, IBA; IEA

Identifier: GO:0008986
Synonyms: PEP synthase activity; water pyruvate dikinase activity
Parent terms: is a kinase activity; is a phosphotransferase activity, paired acceptors
